autophagy of mitochondrion
Arabidopsis thaliana, Gene Ontology annotations

The autophagic process in which mitochondria are delivered to a type of vacuole and degraded in response to changing cellular conditions.

Identifier: GO:0000422
Parent terms: is a autophagy
Child terms with annotated genes: mitophagy (21)
Aspect: biological process
Evidence codes: IBA biological aspect of ancestor; IMP mutant phenotype

Genes annotated directly (1):
- AT4G30790 (autophagy-like protein): involved in, IMP PMID:24563201; IBA

Genes annotated directly: involved in, IBA (9):
ATG18D, AtATG18a, ATG2, ATG3, ATG18C, APG12B, ATG18B, ATG12A, G18E

Further genes annotated to more specific terms (21):
APG9, APG8H, APG7, AT3G59950, ATG8H, ATG13, APG8A, APG5, ATG8C, AT2G44140, AT3G18770, ATG8B, ATG8E, ATG8F, ATG8G, AT1G05270, AT2G32340, ATG6, ATG8D, AT1G04140, AT5G43930
